# RPS6KA5 (ribosomal protein S6 kinase A5)

Organism: Homo sapiens
Source: KEA3, PIPs library
Content: binding partners predicted by PIPs

Interacting proteins (65):
CALM2, CELA3B, MAP2K2, NFKBIA, KAT5, RPS6KA3, PRKCD, TAF6, ATF1, STAT6, CREBBP, STAT3, TSPYL2, SMC1A, JAK1, EEF1G, MAP2K1, MDN1, SEC31A, WWOX, MAPKAPK2, SMAD2, RPS6KA1, CEBPB, KPNA2,
CDK13, TCF3, RAD51, SCML2, PTMA, NR3C1, JAK2, SSBP4, CREB1, GSK3B, MAPK3, SRF, DYRK1A, FYN, GTF2F2, RHOB, MAPK14, GRIN2D, SMAD3, STAT5A, H3C1, CCNT2, CDK1, H1-5, STAT1,
SATB2, RPS6KA4, PDGFRB, KAT2A, EDF1, CSF1R, LIMD1, PDPK1, VIM, AKT1, STAT5B, PDLIM5, RPS6KA2, PRKG1, PTPN2
